Visual agnosia
Homo sapiens, Human Phenotype Ontology gene annotations

The condition is known as visual agnosia, which refers to the inability to recognize objects that are visually presented, even though the individual may have normal visual field, acuity, color vision, brightness discrimination, language, and memory.

Identifier: HP:0030222
Parent terms: is a Disturbed sensory perception

Genes with this phenotype in their diseases (8):
- ABCD1 (ATP binding cassette subfamily D member 1): X-linked cerebral adrenoleukodystrophy (ORPHA:139396, occasional)
- CEP85L (centrosomal protein 85L): lissencephaly 10 (OMIM:618873, 1/13)
- CHMP2B (charged multivesicular body protein 2B): Semantic dementia (ORPHA:100069, very frequent)
- GRN (granulin precursor): Semantic dementia (ORPHA:100069, very frequent)
- MAPT (microtubule associated protein tau): Semantic dementia (ORPHA:100069, very frequent)
- PSEN1 (presenilin 1): Semantic dementia (ORPHA:100069, very frequent)
- TMEM106B (transmembrane protein 106B): Semantic dementia (ORPHA:100069, very frequent)
- TREM2 (triggering receptor expressed on myeloid cells 2): Semantic dementia (ORPHA:100069, very frequent)
